microRNA: mmu-miR-1897-5p
Species: Mus musculus
Database: DIANA-TarBase v9

Targets supported by HITS-CLIP (10):
- Cldn4 (claudin 4)
- Ggta1 (glycoprotein galactosyltransferase alpha 1, 3)
- Ndufa6 (NADH:ubiquinone oxidoreductase subunit A6)
- Pofut2 (protein O-fucosyltransferase 2)
- Prpf39 (pre-mRNA processing factor 39)
- Sema4d (sema domain, immunoglobulin domain (Ig), transmembrane domain (TM) and short cytoplasmic domain, (semaphorin) 4D)
- Syvn1 (synovial apoptosis inhibitor 1, synoviolin)
- Tnrc6a (trinucleotide repeat containing 6a)
- Wnk1 (WNK lysine deficient protein kinase 1)
- Zkscan6 (zinc finger with KRAB and SCAN domains 6)
